# MicroRNA MIR550 family (MIR550)

Organism: Homo sapiens
Source: HGNC gene groups

References: PMID:23145039, PMID:29844307.

Members (5):
MIR550B1, MIR550A3, MIR550A2, MIR550B2, MIR550A1

Identifier: HGNC group 1800
Parent terms: subgroup of MicroRNAs (MIR)
